Phenotype: normal septum assembly
Species: Schizosaccharomyces pombe
Database: PomBase single-locus phenotype annotations
Description: A cellular process phenotype observed in the vegetative growth phase of the life cycle in which septum assembly is normal (i.e. indistinguishable from wild type).
Identifier: FYPO:0000673
Synonyms: normal division septum assembly; normal septum assembly during vegetative growth
Parent terms: is a normal cellular process during vegetative growth
Child terms with annotated genes: normal duration of septum assembly (1)

Genes whose perturbation gives this phenotype (4):
- fkh2 (DNA-binding forkhead transcription factor Fkh2): fkh2-T314E (amino_acid_mutation, Not assayed or wild type, microscopy) PMID:18059475; fkh2-S462E (amino_acid_mutation, Not assayed or wild type, microscopy) PMID:18059475
- gef3 (RhoGEF for Cdc42/Rho3/Rho4 (Gef3)): gef3delta (deletion, microscopy) PMID:24947517
- liz1 (plasma membrane pantothenate transmembrane transporter Liz1): liz1delta (deletion, microscopy) PMID:15075270
- agn1 (cell wall glucan endo-1,3-alpha-glucosidase Agn1): agn1delta (deletion, microscopy) PMID:15194814

Further genes annotated to more specific terms (1):
blt1
